# ZNF282 (zinc finger protein 282)

Organism: Homo sapiens
Source: ChEA3 tissue library, breast
Content: genes co-expressed with the factor in samples of this tissue

Co-expressed genes (300):
ZNF777, FBXL19, AGAP3, IRF2BP1, SLC4A2, WDR24, VPS51, SCAP, INTS1, POLRMT, FKBP8, SPATA2L, STRN4, SCAF1, ZNF865, FZR1, PFKL, ZNF205, MAP3K11, STK11, SF3A2, FASTK, SNAPC4, ERF, FBXW5,
CTBP1, CEP170B, REPIN1, BTBD2, FIZ1, ZNF316, NEURL4, PAK4, FAM234A, ZNF628, RPUSD1, AGRN, TBC1D10B, RNF31, NELFB, AMDHD2, SIX5, LRP3, DGCR2, EDC4, TNRC18, PWWP2B, NCKAP5L, TAB1, ZNF653,
CIC, ZNF768, ZNF837, ZNF213, ZNF646, TMEM250, PEX10, ZNF787, ARMC5, PHRF1, PELP1, TAF6L, PACS2, DGKZ, BRF1, TBL3, PLEKHM2, PIAS4, PCNX3, CAMSAP3, CSNK1G2, PPP1R37, KRABD3, PGAP6, TCF3,
OBSL1, NOC4L, MED16, SCRIB, FBRSL1, WDR6, ZC3H3, MOGS, CTU2, RUSF1, TBC1D9B, RHOT2, PPAN-P2RY11, DCAF15, HSF1, UNC45A, CUL7, STK25, ZNF668, ANAPC2, MAP1S, GAA, DGKQ, SLC52A2, INPP5E,
CPTP, FAAP100, CAPN15, EPN1, SUPT5H, RAI1, TRMT61A, WDR81, MED25, NCOR2, USP19, EHMT2, PIP5K1C, HACL2, ZC3H4, PRKCSH, AP3D1, PKD1P1, CHPF, TRMT2A, SLC38A10, ZNF598, ABHD17A, PIK3R2, MXD4,
PIGQ, LZTS2, TMEM259, TAF6, POLD1, RAB11FIP3, ATP13A2, SAMD1, ZNF524, RAB40C, MIB2, CNNM3, CLCN7, SSBP4, RABL6, BCAR1, ZBTB7B, MTA1, WDR18, PPP2R1A, ZBTB45, PRR12, UBALD1, PTPN23, TUT1,
PPP1R12C, CHERP, LRCH4, XRCC3, TAF1C, ZNF775, DVL2, TSSC4, EPHB4, RAVER1, XAB2, ZFPM1, TMEM129, DVL1, PLXNB2, RALGDS, SPNS1, MBD3, SLC2A4RG, OGFR, TOP3B, INPPL1, PPP1R26, ATP13A1, SLC25A1,
LTBP3, PLEKHH3, CXXC1, SMARCA4, WIZ, GLIS2, SIRT6, PPP1R16A, DDR1, ZNF574, CCAR2, NUMA1, TP53I13, FHIP2B, CAPN10, ZNF219, MEN1, CENPB, TELO2, PTOV1, KLC2, GPAA1, EEF2, ZER1, TBKBP1,
RP11-958N24.1, SLC75A1, GRAMD1A, FAM3A, RNPEPL1, DDX54, MAU2, SBNO2, RNF40, HGS, GPSM1, USP20, ACTR1B, SH3GL1, CEP131, ARHGEF10L, SYMPK, RHBDF1, CHMP1A, DUS1L, FRMD8, ZNF579, GPS1, MIER2, TEKTIP1,
SARS2, DHX34, MAZ, SPPL2B, MEX3D, LONP1, PTPRF, SCRN2, DOHH, EML3, TNPO2, LMF2, ZFPL1, ECSIT, SPRYD3, NACC1, ZNF687, PKP3, ABHD16B, PKD1, MACROD1, NPDC1, WDTC1, COL18A1, TLE2,
PIEZO1, ARFGAP1, CACFD1, DHX37, ARVCF, TRAPPC14, MGRN1, RP11-1212A22.1, ZNF446, NUDT18, AP5B1, TMUB1, CABIN1, SLC26A1, ALG12, GTF2F1, PICK1, TYK2, ZNF784, CFAP410, VPS9D1, WBP1, SLC25A10, C8orf82, AP2A1,
VARS1, PEX14, ZBTB22, PNKP, JUP, PSKH1, FPGS, NCLN, TRABD, CDC42BPG, GNB2, SLC33A2, ACD, FLYWCH1, RING1, CRIP2, ATG2A, LMF1, RXRA, LRP5, ZNF444, TSC22D4, NR1H2, MAFK, TSC2
